Organism: Homo sapiens
Source: Orphanet rare diseases and associated genes

Associated genes (1):
- NAXE: disease-causing germline mutation(s), PMID:27616477 PMID:27122014 PMID:29884839

Disease: NAD(P)HX epimerase deficiency
A rare neurometabolic disease characterized by infantile onset of rapidly progressive neurological deterioration, typically precipitated by a febrile illness. Patients present with hypotonia, loss of previously acquired motor milestones and cognitive skills, ataxia, nystagmus, tremor, seizures, tetraparesis, and respiratory failure, eventually resulting in a vegetative state. Imaging of the brain and spinal cord may show white matter abnormalities, cerebral atrophy, cerebellar edema, and spinal myelopathy. Subacute development of extensive bullous skin lesions within weeks of onset of neurological symptoms has also been reported.
Identifier: ORPHA:555407
Parent terms: is a Other metabolic disease; is a Neurometabolic disease; is a Genetic neurodegenerative disease; is a Rare neurodegenerative disease
